Gene list: LINC00384
Species: Homo sapiens
Database: Enrichr library lncHUB lncRNA Co-Expression
Set type: genes whose expression correlates most with the named gene across public RNA-seq samples
Resource: https://amp.pharm.mssm.edu/lnchub/

Genes (100):
SOWAHD, TRAF3IP3, TFEB, LCP1, TREML2, DTX1, GPR82, GPR18, SPATC1, TBC1D10C, NFKBID, FCMR, CNR2, CD83, PTPRCAP, IL2RA, CCR7, CD72, KIR2DL3, H2AB3, LAT2, S1PR4, IL16, CLECL1, H2AB1,
CXCR5, HVCN1, LIMD2, MAP4K1, IL12RB1, AICDA, APOBEC3H, ZBTB32, OR52L1, SCIMP, LPXN, BATF, IL21R, EBI3, ARHGAP30, KIR2DS4, CD80, WDFY4, ARHGAP25, CSK, BLK, ICAM3, CD22, CD40, LYL1,
POU2F2, RHOH, TNFRSF13C, SHISAL2A, GZMM, CXCR3, SP140, SASH3, GNGT2, H2AB2, CD52, RAC2, CD180, P2RY10, FCRL5, ADGRG5, IL40, ACAP1, BTK, LTA, MS4A1, NCF1, CD19, TLR9, CD53,
TRAF1, RASAL3, GTSF1L, ZC3H12D, KBTBD8, NFKBIE, HLA-DOB, VAV1, TNFRSF8, CORO1A, SAMD7, IL10, PAX5, PLA2G2D, TNFRSF13B, CALHM1, HCST, CD37, POU2AF1, WAS, MCOLN2, JAK3, FUT7, FERMT3, PTPN6
